GOBP_PHOSPHATE_CONTAINING_COMPOUND_METABOLIC_PROCESS
Homo sapiens, MSigDB 2026.2.Hs, GO biological process

phosphate-containing compound metabolic process

Exact source: GO:0006796

Members (831):
AAK1, ABI1, ABI2, ABL2, ACP4, ACVR1B, ACVR1C, ACVR2A, ACYP1, ACYP2, ADARB1, ADCY8, ADCYAP1, ADIPOQ, ADM2, ADORA1, AGAP2, AGT, AIDA, AKT1, AKT1S1, AKTIP, ALK, ALPI, ALS2,
ANG, ANGPT1, ANGPT4, ANKLE2, APC, ARAF, AREG, ARL2BP, ARPP19, ARRB1, ATF2, ATG14, ATM, AURKA, AURKC, BANK1, BARD1, BCCIP, BCR, BIRC6, BLK, BLM, BMP2, BMP4, BMX,
BPNT1, BPNT2, BRAF, BRAT1, BRSK1, BRSK2, BTK, BTRC, C3, C9orf72, CACTIN, CACUL1, CADM4, CALCA, CAMK2B, CAMK2D, CAMK4, CAMKK2, CARD10, CARD14, CASS4, CCDC88A, CCL11, CCL2, CCNE1,
CCNE2, CCNG1, CCNK, CCNT1, CCNT2, CCNY, CD300A, CD80, CDC14B, CDC25A, CDC25B, CDC25C, CDC37, CDC42BPA, CDC42BPB, CDC42BPG, CDC6, CDK1, CDK10, CDK11A, CDK11B, CDK12, CDK16, CDK17, CDK2,
CDK5R1, CDK5R2, CDK5RAP1, CDK5RAP3, CDK9, CDKL1, CDKN1A, CDKN1B, CDKN2A, CDKN3, CEACAM1, CEP43, CEP85, CHEK2, CHMP6, CHP1, CHP2, CHRM5, CHRNA7, CIB1, CILK1, CIMAP3, CLIP3, CLK2, CLK3,
CNKSR3, CNOT7, CNOT9, CNTF, COPS2, COPS8, COQ8A, CORO1C, CREB1, CREBL2, CRIPTO, CSF1R, CSK, CSNK1A1, CSNK1D, CSNK1E, CSNK1G2, CSNK2A1, CSNK2A3, CSPG4, CTDNEP1, CTDP1, CTDSP1, CTDSP2, CTF1,
CTTNBP2NL, DAPK1, DAPK2, DAPK3, DAPP1, DBNDD2, DCLK1, DDR1, DDR2, DDRGK1, DEFB114, DEPTOR, DGKA, DGKB, DGKD, DGKE, DGKG, DGKH, DGKI, DGKQ, DGKZ, DHX34, DIPK2A, DIRAS3, DMPK,
DMTN, DNAJA1, DNAJC3, DOK7, DRD2, DSCAM, DSTYK, DUSP1, DUSP10, DUSP11, DUSP12, DUSP13A, DUSP13B, DUSP15, DUSP16, DUSP18, DUSP2, DUSP21, DUSP23, DUSP26, DUSP28, DUSP29, DUSP3, DUSP4, DUSP5,
DUSP6, DUSP7, DUSP8, DUSP9, DYNAP, DYNLL1, DYRK1A, DYRK1B, DYRK2, DYRK3, ECT2, EEF1A2, EEF2K, EFEMP1, EGF, EGFR, EIF2AK1, EIF2AK4, ELANE, EMP2, ENPP1, ENPP3, EPHA3, EPHA7, EPHB1,
EPHB2, EPHX2, EPM2A, ERBB2, ERBB4, ERCC6, EREG, ERG, ERN1, ERN2, ERRFI1, ETAA1, EZH2, FAM20A, FAM20C, FASTK, FAXDC2, FBH1, FBLN1, FBXW11, FCSK, FER, FES, FGF1, FGF10,
FGF18, FGF19, FGF2, FGF7, FGFR1, FGFR2, FGFR3, FGFR4, FGGY, FGR, FIG4, FIRRM, FKBP8, FLT1, FLT3, FLT4, FN1, FYN, FZD7, GADD45A, GALK1, GALK2, GAS6, GCKR, GLMN,
GLYCTK, GMFB, GMFG, GNPTAB, GNPTG, GPER1, GPRC5A, GRB10, GSK3B, GSKIP, GTF2H1, HASPIN, HCK, HCST, HDAC3, HERC5, HES1, HGS, HIPK1, HIPK2, HIPK3, HK1, HMGA2, HNRNPU, HSPB1,
HTATIP2, IBTK, IFNG, IFNL1, IFNL4, IFT54, IGF1, IGF1R, IGFBP3, IKBKB, IL10, IL10RA, IL10RB, IL11, IL12A, IL13, IL13RA1, IL15, IL18, IL20, IL21, IL2RG, IL31RA, IL34, IL4,
IL4R, IL6, IL7, IL7R, ILF3, IMPA1, IMPA2, INCA1, INHA, INHBA, INPP1, INPP5A, INPP5B, INPP5D, INPP5E, INPP5F, INPP5J, INPP5K, INPPL1, INSM1, INSR, IP6K2, IP6K3, IRAK1, IRAK2,
IRAK3, IRAK4, IRGM, ITGB1BP1, ITGB2, ITLN1, JAK1, JAK2, JAK3, JTB, KALRN, KCTD20, KDM4D, KDR, KIF14, KIT, KLHL31, KSR1, LACRT, LAT, LATS1, LATS2, LCP2, LDB1, LDB2,
LEP, LHPP, LIF, LILRA5, LIMCH1, LIMD1, LIMK1, LIMK2, LIPE, LMO4, LMTK2, LRRK2, LTA, LTB, LTBR, LTK, LYN, MAD2L2, MAK, MAML1, MAP2K1, MAP2K2, MAP2K3, MAP3K1, MAP3K11,
MAP3K12, MAP3K20, MAP3K21, MAP3K3, MAP3K4, MAP3K6, MAP3K7, MAP3K8, MAP3K9, MAP4K1, MAP4K2, MAP4K3, MAP4K4, MAPK1, MAPK10, MAPK15, MAPK3, MAPK4, MAPK6, MAPK8, MAPK8IP1, MAPK9, MAPKAPK5, MARK1, MARK2,
MARK3, MARK4, MAST1, MAST2, MAST3, MATK, MCM7, MELK, MERTK, MEX3B, MIDN, MIF, MINK1, MKNK1, MKNK2, MMD, MMD2, MMP9, MOB1B, MORC3, MRNIP, MST1, MST1R, MT3, MTM1,
MTMR1, MTMR2, MTMR3, MTMR4, MTMR6, MTMR7, MTMR8, MTMR9, MTOR, MUSK, MYCNOS, MYD88, MYDGF, MYLK, MYLK2, MYO3A, NADK, NDUFS4, NEDD9, NEK1, NEK10, NEK11, NEK3, NEK4, NEK6,
NEK7, NHERF1, NIBAN1, NLK, NLRP2B, NOLC1, NOP53, NPPA, NPRL2, NPTN, NRG1, NRP1, NSD1, NT5C, NTRK1, NTRK2, NUAK1, NUAK2, OCRL, ODAM, OSM, OXSR1, PAK2, PANK3, PAQR3,
PARD3, PARP14, PARP9, PASK, PCK1, PDCD10, PDCD4, PDCL3, PDGFA, PDGFB, PDGFRA, PDGFRB, PDK3, PDP1, PDPK1, PDXP, PEAK1, PELI2, PGK2, PGR, PHIP, PHKG2, PIBF1, PICK1, PIK3CA,
PIK3CD, PIK3CG, PIK3R4, PIK3R5, PIK3R6, PIKFYVE, PILRB, PIM2, PIN1, PINK1, PIP4P1, PIP4P2, PKDCC, PKIA, PKMYT1, PKN1, PKN2, PKN3, PLAUR, PLK1, PLK2, PLK3, PLPP1, PLPP2, PLPP3,
PLPP4, PLPP5, PLPP6, PLPPR1, PLPPR2, PLPPR3, PLPPR5, PLXNB2, POMK, PPA1, PPA2, PPIA, PPM1A, PPM1B, PPM1D, PPM1E, PPM1G, PPM1M, PPP1CA, PPP1CB, PPP1CC, PPP1R12A, PPP1R15B, PPP1R17, PPP2CA,
PPP2CB, PPP2R2A, PPP2R3A, PPP2R3B, PPP2R3C, PPP3CA, PPP3CB, PPP3CC, PPP4R1, PPP5C, PPP6C, PRDX3, PRDX4, PRKACA, PRKACB, PRKAG1, PRKAR1A, PRKAR1B, PRKAR2A, PRKAR2B, PRKCA, PRKCB, PRKCD, PRKCH, PRKCI,
PRKCZ, PRKD1, PRKD2, PRKD3, PRKDC, PRKN, PRKX, PRLR, PROM2, PRR5L, PRRT1, PSMD10, PTEN, PTK2B, PTK6, PTPN1, PTPN11, PTPN12, PTPN13, PTPN14, PTPN18, PTPN2, PTPN21, PTPN22, PTPN4,
PTPN5, PTPN6, PTPN7, PTPN9, PTPRB, PTPRC, PTPRD, PTPRE, PTPRF, PTPRH, PTPRJ, PTPRK, PTPRN2, PTPRR, PTPRS, PTPRT, PTPRU, PTPRZ1, PYCARD, RAC1, RACK1, RAD17, RAF1, RALBP1, RAP1A,
RAP2B, RAP2C, RAPGEF2, RARA, RARRES2, RASGRP1, RASSF2, RB1, RBKS, RBL1, RBL2, RGS14, RHOA, RIPK1, RIPK3, RNASEL, ROCK1, ROCK2, ROS1, RPS6KA1, RPS6KA4, RPS6KA5, RPS6KB1, RSPO1, RTRAF,
RUNX3, S100A12, SACM1L, SAMSN1, SASH1, SBF1, SDCBP, SDHAF2, SEMA4D, SERTAD1, SESN2, SFN, SFRP1, SFRP2, SGK2, SGPP1, SGPP2, SHPK, SIK1, SIK2, SIK3, SIRT1, SIRT2, SLC17A2, SLC17A4,
SLC20A1, SLIT2, SLK, SMG1, SMG5, SMG6, SMG7, SMG8, SNRK, SNX6, SNX9, SOCS4, SOCS5, SPRY2, SRC, SRCIN1, SRMS, SRPK1, SRPK2, SSH1, SSH2, STAT2, STK10, STK11, STK16,
STK17A, STK17B, STK24, STK25, STK26, STK3, STK33, STK38, STK38L, STK39, STK4, STOX1, STRADA, STRADB, SYAP1, SYK, SYNJ1, SYNJ2, TAB2, TAF1, TAF7, TAOK3, TARBP2, TARDBP, TBK1,
TBX1, TEC, TENM1, TESK2, TFAP4, TGFB1, TGFBR1, THBS1, THPO, THTPA, THY1, TIGAR, TKFC, TLR3, TLR6, TMIGD1, TNFRSF10A, TNFRSF10B, TNFRSF18, TNFRSF1A, TNFRSF1B, TNFSF15, TNFSF18, TNIK, TNK1,
TNK2, TNKS, TNNI3K, TNS2, TOLLIP, TOM1L1, TP53RK, TPD52L1, TPTE, TPX2, TRAF2, TRAF4, TRIB1, TRIB2, TRIB3, TRIM6, TSG101, TSPYL2, TSSK2, TSSK6, TTBK2, TTC36, TXK, TYK2, UBE2K,
UHMK1, ULK1, ULK2, ULK3, UNC119, URI1, UVRAG, VEGFA, VEGFB, VPS25, VRK1, VRK2, WDFY2, WEE2, WNK1, WNK2, WNK3, WNK4, WNT5A, XBP1, YWHAG, YWHAZ, ZAP70, ZBED3, ZC3H12A,
ZFP91, ZFYVE28, ZGPAT, ZNF16, ZNF268, ZNF622
